GEMCITABINE HYDROCHLORIDE
Homo sapiens, DSigDB

Evidence: approved drug, PubChem bioassay activity

Targets (11):
- POLE (DNA polymerase epsilon, catalytic subunit)
- ESR1 (estrogen receptor 1): Potency 4.7716 uM; Ratio Potency (uM) 6.48625 uM
- POLD1 (DNA polymerase delta 1, catalytic subunit)
- AR (androgen receptor): Potency 0.6007 uM; Ratio Potency (uM) 0.700369 uM
- RRM2 (ribonucleotide reductase regulatory subunit M2)
- RRM2B (ribonucleotide reductase regulatory TP53 inducible subunit M2B)
- RRM1 (ribonucleotide reductase catalytic subunit M1)
- TDP1 (tyrosyl-DNA phosphodiesterase 1): Potency 0.0094 uM
- POLA1 (DNA polymerase alpha 1, catalytic subunit)
- TP53 (tumor protein p53): Potency 0.1059 uM; Ratio Potency (uM) 0.129549 uM
- PPARG (peroxisome proliferator activated receptor gamma)
